disulfide oxidoreductase activity
Danio rerio, Gene Ontology annotations

Catalysis of the reaction: substrate with reduced sulfide groups = substrate with oxidized disulfide bonds.

Identifier: GO:0015036
Synonyms: disulphide oxidoreductase activity
Parent terms: is a oxidoreductase activity, acting on a sulfur group of donors
Child terms with annotated genes: protein-disulfide reductase activity (16); glutathione disulfide oxidoreductase activity (3); thiol oxidase activity (4)
Aspect: molecular function
Evidence codes: IBA biological aspect of ancestor

Genes annotated directly (3):
- tmx2a (thioredoxin-related transmembrane protein 2a): enables, IBA
- tmx1 (thioredoxin-related transmembrane protein 1): enables, IBA
- tmx2b (thioredoxin-related transmembrane protein 2b): enables, IBA

Further genes annotated to more specific terms (19):
ero1a, nxn, selenot2, coa7, txndc17, txnrd2.2, gsto2, qsox1, txnrd3, glrx2, qsox2, coa6, chchd4a, ifi30a, txnl1, ero1b, sco2, selenot1a, gsr
